Organism: Arabidopsis thaliana
Source: Gene Ontology annotations
Aspect: biological process
Evidence codes: IMP mutant phenotype

Genes annotated directly (1):
- FADA (fatty acid desaturase A): acts upstream of or within, IMP PMID:19682287

Further genes annotated to more specific terms (11):
AT2G35680 AT3G47630 AT3G58830 AT5G56610 ATS1 ATS2 CDS4 CDS5 CLS PGP1 PGPS2

GO term: phosphatidylglycerol metabolic process
The chemical reactions and pathways involving phosphatidylglycerols, any of a class of phospholipids in which the phosphatidyl group is esterified to the hydroxyl group of glycerol. They are important constituents of cell membranes.
Identifier: GO:0046471
Synonyms: phosphatidylglycerol metabolism
Parent terms: is a glycerophospholipid metabolic process
Child terms with annotated genes: phosphatidylglycerol biosynthetic process (11); cardiolipin metabolic process (2)
